Fetal Development-L2-Pancreas-Erythroblasts
Homo sapiens, Enrichr library Azimuth 2023

Set type: marker genes of a cell type
Resource: https://azimuth.hubmapconsortium.org/

Genes (9):
- ALAS2 (5'-aminolevulinate synthase 2)
- AHSP (alpha hemoglobin stabilizing protein)
- HBA1 (hemoglobin subunit alpha 1)
- UCP2 (uncoupling protein 2)
- HBM (hemoglobin subunit mu)
- ANK1 (ankyrin 1)
- HBB (hemoglobin subunit beta)
- FTH1 (ferritin heavy chain 1)
- HBG2 (hemoglobin subunit gamma 2)
